Organism: Homo sapiens
Source: Enrichr library Rummagene signatures
Set type: gene sets mined from supplementary tables of open-access papers
Resource: https://rummagene.com/

Labelled down (290):
HLA-DRB4, PMCHL2, PER2, NRCAM, C4B, PMCHL1, SLC6A1, PAX8, MTR, HDAC9, NRG1, SMS, ZNF804A, NGF, MS4A6A, MPL, DCXR, IL6, TRPM7, OLIG1, SLC6A2, NKX2-5, EDN3, COL6A1, SGCE,
TRHR, PDE11A, PRKCA, PTPN11, POMC, PDE4D, EPHB2, NES, RGS7, RAPGEF4, SSTR1, PDE9A, NTRK2, ADAMTS13, RELN, NRIP1, EBF1, NTF4, SLC6A5, MDM4, CCDC6, PMCH, RET, RGS2, PSEN2,
AFP, TP53, CD33, ZBTB21, TPH2, OLIG2, EPHA3, FMR1, C9, ESR2, CAT, HLA-DRB5, CBR1, CP, SLC1A7, TFIP11, SHMT1, TACR1, PAH, ADAM17, CR1L, PAX5, SORL1, PENK, SLC19A1,
CHI3L1, TPH1, RUNX1, LCN2, PDYN, SYNJ1, PLD2, MTRR, MYO9B, SYNJ2, REST, ABCA7, PPP3CC, SHBG, KCNJ6, TAC3, CBS, PSEN1, TMEM98, TACR2, NTRK1, GJB6, PBX1, TSC2, OPRK1,
DHFR, ADA, KMT2A, DNMT3B, PYY, SLC6A3, PRNP, NTRK3, SSTR3, ERCC2, TOR1A, PTPRD, CYP19A1, SSTR2, CYP17A1, SCN8A, C4A, STMN1, SLC1A1, RAPGEF3, BACE2, SAT1, KIT, PTN, IL1B,
SLC26A4, P2RX7, CRLF2, NRG3, PLD1, IL10, OPRM1, AKR1A1, JAK2, CYFIP1, ITGB2, C5, PLCD1, PAWR, SLC17A6, S100A10, GATA1, EGFR, CD2AP, BACH1, RASA1, PNMT, GJB3, TLR9, GJA1,
TBX1, MTHFD1, BACE1, OPRD1, CPS1, GSTM1, SMOX, CLU, TTC3, VIPR2, TNFRSF21, IKZF1, UCN, ETS2, NTSR2, GSTP1, PCYT1A, TAC1, SDC2, HLA-DQB1, RPS6, NTSR1, NSUN4, MS4A6E, GSTT1,
CSF2, TIMP1, TEAD1, NSF, TNF, ADAM10, SHMT2, DHFR2, PIK3CG, SLC1A6, SETSIP, SET, TMEM132D, OXT, VEGFA, IL1A, NRAS, TBXT, SYN1, NRG2, ERG, CDKN2A, SST, NR4A2, PRLR,
HSD17B1, NR3C1, UCP2, HLA-DRB3, GSTM5, NOS3, APP, TSPO, COL6A2, HLA-DRB1, PGR, STX1A, GJB2, PARD3, SSTR5, HLA-DQB2, APOE, SLTM, SLC6A12, PAPPA, XRCC1, SIGLEC6, USP7, NFKBIZ, SLC6A13,
IDE, CR1, VIPR1, CFB, RORA, ALDH18A1, PLCG2, MDM2, SLC1A2, SLC7A4, TRH, TYMS, PICK1, SOD2, SSTR4, SOD1, NRXN1, SLC6A9, C4B_2, GATA4, SLC6A4, TTR, MTHFR, RCAN1, KCNE2,
KRAS, OXTR, SLC18A2, EPHA1, PYY3, PICALM, SLC1A3, DYRK1A, BDNF, PRODH, PLCG1, UBE3A, PPP1R1B, PLCD4, PLCB4, SLC18A1, VIP, BIN1, NTS, SLITRK1, PRL, RIPK4, NPY5R, SLC5A4, NR3C2,
RGS1, S100B, PDE4B, IL1RN, NRP1, DSCAM, EDNRB, ETV6, NTF3, CBL, RFC1, SRD5A1, NRXN3, GLS2, PDE10A

Gene set: PMC5399393-12864 2017 3667 MOESM7 ESM.xlsx-Down Syndrome-node1
Study: PMC5399393
